Transcription factor: VENTX (VENT homeobox)
Species: Homo sapiens
Database: ChEA3 tissue library, muscle
Content: genes co-expressed with the factor in samples of this tissue

Co-expressed genes (300):
CD33, FAM186A, HSD17B13, AC156455.2, TMEM191C, KCNC2, TLR10, FAM182B, TTC6, TTC22, SLC28A2, LRRC74B, SVOP, SHISAL2A, NMUR1, CCDC180, SLC24A4, CHRNB4, CYP3A43, ZNF765, C2orf92, KLRK1, DNASE1L3, RP5-1063M23.3, CFAP97D1,
DDX25, RP11-526A4.1, OTOA, F2RL3, CEACAM8, PCDHA9, HERC2P4, GPR65, AGBL4, MYCBPAP, VSIG1, ASRGL1, FER1L5, LASP1NB, HSD17B2, SLC6A11, CCDC198, RP11-849H4.2, DNAAF1, NANOG, SLC6A20, KLK11, ACKR2, CTC-281F24.3, LYPD5,
CCDC158, MOGAT3, CYP1A2, GSDMA, RASSF6, CCDC38, TSPAN10, PIGL, ZNF891, LILRA2, DISP2, LY9, WHAMMP3, SCART1, CYP4F8, TPTEP1, SCIN, LLNLF-187D8.1, FAM227A, ZNF716, RP11-586D19.1, SIGLEC10, CRTAM, USP49, RP11-286N22.8,
CYP4F11, HLA-L, RP11-15B24.5, POLR1HASP, CATSPERB, CTB-167G5.6, CLEC7A, CFAP92, HTRA4, ZNF383, RP11-382D8.5, RP11-153I24.5, CYP27C1, NEK5, RP5-1000K24.2, NPFFR1, UGT1A1, RP11-515E23.1, ADRA1A, LINC02898, TVP23A, NLRP12, LCN15, RP11-726G1.1, PRSS27,
CATSPER2, CHST12, TPTE2P2, FAM74A4, TMPRSS11BNL, EFCAB5, RP1-217P22.2, NLRP8, BSND, SLC44A3-AS1, SYCP1, C2CD4A, CECR7, WDR17, FBXO24, PTPRVP, AL360294.1, CRX, OTUD6A, AGXT, RP11-381O7.3, CCDC144CP, ZNF726, ZNF675, PLA2G2D,
HTN3, EPPIN, RASGRP4, CNR2, ANKRD20A5P, CFAP47, CD226, LILRB4, ADGRF1, SH2D3A, GALR1, EIF3EP2, ANKRD18DP, KIR3DX1, TPTE, CDKL5, KIAA2012, TCAM1P, AICDA, ARHGAP15, IL12RB1, RHEX, CC2D2B, PRDM7, MEIOC,
CHRM5, RP11-848P1.9, ZNF429, C12orf76, SCIMP, NIBAN3, OR7E94P, ZNF506, RP11-749H20.3, ZNF19, MDS2, PPP5D1P, CCR4, RP11-755J8.1, NWD1, AP002962.1, AC073065.3, SHC4, CTD-2521M24.4, RP3-454G6.2, RP11-2I17.1, SLC22A20P, EYS, FAAP24, MS4A10,
RP11-47I22.4, ANKRD30BP2, SPP2, ZNF519, ZNF347, RP11-310N16.1, PDP2, ZBTB8B, AC073333.1, PTPN7, SACK1F, AP005901.1, BORCS8, STRC, FRRS1L, SPATA6L, CREG2, BX004987.1, TSLIG3C, AMD1P4, SMG1P7, MTO1, HAMP, DNAH9, SLFN12L,
WDR97, MCF2L2, HELB, HCAR1, CHRNA7, RP11-10O17.1, TOGARAM2, C2orf81, P2RX7, RSU1P2, SLC71A3P, RP11-153M7.3, SSTR2, RP11-307A17.2, CCDC148, VWA5B1, SLC26A8, PRR23C, DLEU1, SFXN2, ZNF493, ZNF665, CAPS, SPN, ANKS4B,
ZNF101, SLC27A5, GSTO2, ZNF90P1, MCOLN2, SEPTIN7P2, METTL21A, DGCR5, SIGLEC11, RPS4XP5, CAPS2, SYT16, POU2AF1, RP11-208P4.1, POU5F2, RILPL2, XKR9, KCNV1, RP11-308D16.2, GXYLT1P4, PCBP2P1, FBXW12, ZNF200, CFAP69, RP11-804M7.1,
ADAM32, KLRD1, STARD8, CCDC30, RP5-961K14.2, SCG3, UNC79, RP11-226E21.4, CFAP221, ZDHHC15, RP11-680E19.1, CA5A, SLC35F4, TCAF2, RP11-402K9.1, XKR5, FAM221A, KCNJ15, CTD-2311M21.2, SLC9A4, CARD14, RP11-465B22.3, SCLY, C4BPB, PABPC1P11,
OLA1P3, TPH2, CLEC2D, IKZF3, CNDP1, ZNF713, GLIPR1L2, FUT2, CIBAR1P2, DRAXIN, HLA-DQA1, BCL2L15, ZNF26, NTRK3, MUCL3, LDHAL6CP, ZC3H11D, HTN1, AL136097.1, GFOD2, IZUMO1, ZNF382, ERVFRD-1, MTRFR, ODAD2
